Gene set: PMC4445861 F2
Species: Homo sapiens
Database: Enrichr library PFOCR Pathways 2023
Study: PMC4445861
Set type: genes read from a pathway figure of a published paper
Resource: https://pfocr.wikipathways.org/

Genes (15):
- CDC42 (cell division cycle 42)
- CDH1 (cadherin 1)
- CXCR4 (C-X-C motif chemokine receptor 4)
- DCC (DCC netrin 1 receptor)
- GRB2 (growth factor receptor bound protein 2)
- GSK3B (glycogen synthase kinase 3 beta)
- HGF (hepatocyte growth factor)
- MET (MET proto-oncogene, receptor tyrosine kinase)
- MMP2 (matrix metallopeptidase 2)
- MMP9 (matrix metallopeptidase 9)
- PI3 (peptidase inhibitor 3)
- ROBO2 (roundabout guidance receptor 2)
- SLIT1 (slit guidance ligand 1)
- SLIT2 (slit guidance ligand 2)
- SLIT3 (slit guidance ligand 3)
